Phenotype: resistance to chemicals: decreased (papulacandin B)
Species: Candida albicans SC5314
Database: Candida Genome Database phenotype annotations
Parent terms: is a resistance to chemicals: decreased

Genes whose perturbation gives this phenotype (1):
- XOG1 (glucan 1,3-beta-glucosidase): null, homozygous diploid, classical genetics, effect is slight PMID:9308184
